# response to activity

Organism: Sus scrofa
Source: Gene Ontology annotations
Aspect: biological process
Evidence codes: IEA electronic annotation; ISS sequence or structural similarity

Any process that results in a change in state or activity of a cell or an organism (in terms of movement, secretion, enzyme production, gene expression, etc.) as a result of an activity stimulus.

Genes annotated directly (4):
- CRY1 (cryptochrome circadian regulator 1): involved in, IEA
- IL6 (interleukin 6): involved in, ISS
- GCG (glucagon): involved in, ISS; IEA
- CRY2 (cryptochrome circadian regulator 2): involved in, IEA

Further genes annotated to more specific terms (7):
ITGB1, RYR2, MYOG, ITGA5, PPARGC1A, CAPN3, FN1

Identifier: GO:0014823
Parent terms: is a response to stimulus
Child terms with annotated genes: response to muscle activity (7)
